Transcription factor: ZNF394 (zinc finger protein 394)
Species: Homo sapiens
Database: ChEA3 tissue library, liver
Content: genes co-expressed with the factor in samples of this tissue

Co-expressed genes (300):
TMC8, PTPN7, RP11-705C15.2, RCSD1, CXorf65, INPP5D, STK10, TRBJ2-5, LAX1, IKZF1, CYTIP, STK17B, RAC2, TRGV7, LAT2, CCND3, PIK3CD, PIM2, ACAP1, RHOH, DOCK2, SYK, S1PR4, RASSF1, PIK3CG,
CYRIB, TBC1D10C, TOMM20P2, TRGC2, TRGC1, CELF2, PTPN22, SASH3, KLRG1, PRKCQ, TRBJ2-2P, MCTP2, GPR174, TRBC1, ANXA2R, TRAF3IP3, PTPRC, DEF6, NLRC3, FGR, TRGV9, HSH2D, APOBEC3G, RASSF5, ADGRE5,
ARHGAP15, ALOX5AP, ARHGAP45, PSTPIP1, IL16, TAGAP, PTPN6, TRBC2, CCL3, SEPTIN1, SRSF7, RASAL3, FCMR, PTPRCAP, GFI1, PRKCH, CCDC88B, LCP2, KLRF1, LCK, AL049758.2, FGD3, ITPRIPL1, SLA, GRK2,
KLRK1, PTGER4, PITPNC1, CD244, OR52N4, PTPN4, CD96, H3-3B, PPP1R15A, IPCEF1, SNX20, THEMIS2, SIPA1, TBCC, MATK, AGTRAP, KLRD1, SH2D1B, DOK2, KLRC2, TIGIT, RP11-277P12.6, EOMES, MAP4K1, RP4-742C19.12,
TMIGD2, IL12RB2, KLRB1, TRBJ1-5, SLFN12L, PVRIG, LPXN, CD53, TRGV10, PYHIN1, CORO1A, LCP1, CCL4, SAMD3, SLAMF6, RUNX3, IKZF3, ITK, RASGRP1, PTGDR, PTK2B, ARHGAP9, IL2RB, LY9, GZMA,
IL2RG, LYN, PIK3R5, MYLIP, NCR1, ARHGAP30, TRGV8, PARP8, CST7, KLRC3, LSP1, ARHGAP25, INPP4A, DUSP1, IL27RA, FYN, LINGO3, SLC7A5P1, ADRB2, DUSP2, MYO1F, GIMAP7, RP11-23J18.1, RP11-182I10.2, GRK6,
DENND2D, CD247, AOAH, PARVG, HCST, MOB3A, CD160, ABI3, TERF2IP, AC013264.1, ZNF786, SLAMF7, CORO7, MEI1, SH2D2A, STK4, SYTL3, ITGB2, TRGVA, PRKCB, RPS6KA1, STK17A, TMEM71, TOX, RP11-62H7.2,
NCR3, TRBJ2-7, ARHGEF3, CEACAMP3, FCRL6, CD300A, ZNF430, CDK5R1, CLNK, RP11-354B3.1, TNFSF8, TBC1D31, DOCK8, CRLF3, MYO1G, COLQ, TINF2, ADCY7, KRT73, ISY1, HCLS1, TXK, HIGD1C, GNG2, ZBP1,
GZMM, SH2D1A, GIMAP6, FASLG, YPEL1, ZFP36L2, TRDC, EMB, GNGT2, RP11-172F4.2, IFNL1, NKG7, TSEN54, AGTPBP1, EFHD2, MLC1, ARIH2OS, LRRC43, CCL4L2, IL12RB1, PLEK, RHOG, PTGER2, GNPTAB, CD2,
KLRC1, CHST12, IL18RAP, NFKBIA, TKTL1, ARRDC5, GAB3, VAV1, FOS, RNF166, UBASH3A, GIMAP1-GIMAP5, IER2, C11orf21, MYBL1, CXCR6, GPR65, SIDT1, CMC1, SRSF3, TCIRG1, ADAM8, ZNF257, CDKAL1, MAP3K8,
SIGLEC17P, BIN2, TRBJ2-4, RPA2, TRGJP2, CYTH4, GPR18, JAKMIP1, NRF1, IRF1, PPM1M, GZMOP, ITGAL, KLRC4, RP11-402J7.2, TRBJ2-6, FTH1P22, KIR2DL4, RP11-307L3.2, MRPS18CP4, CCNH, RP11-293A21.2, RBM4, CD3E, RP11-673E1.3,
TRBJ2-3, ZFP36, CD37, ANKRD44, HOPX, PMAIP1, CARMIL2, TSC22D3, ST8SIA4, TRBJ1-1, CHIC2, CD69, RESF1, GZMK, NSMCE3, TRDJ1, FSD1, PLAC8, LEPROTL1, RP11-1094M14.7, CARD11, RP11-167N4.4, DDX5, DCK, JUNB
